# protein refolding

Organism: Dictyostelium discoideum
Source: Gene Ontology annotations
Aspect: biological process
Evidence codes: IBA biological aspect of ancestor; IEA electronic annotation; IMP mutant phenotype

The process carried out by a cell that restores the biological activity of an unfolded or misfolded protein, using helper proteins such as chaperones.

Genes annotated directly (2):
- DDB_G0291314 (AAA ATPase domain-containing protein): involved in, IMP PMID:25941378; IEA
- hspA (chaperonin 60): involved in, IEA

Genes annotated directly: involved in, IBA (13):
- DDB_G0276445 (heat shock protein Hsp70 family protein)
- DDB_G0277039 (hypothetical protein)
- DDB_G0278789 (heat shock protein DnaJ family protein)
- DDB_G0285709 (heat shock protein Hsp70 family protein)
- DDB_G0287225 (hypothetical protein)
- DDB_G0291568 (heat shock protein DnaJ family protein)
- DDB_G0293674 (hypothetical protein)
- DDB_G0293678 (hypothetical protein)
- ddj1 (heat shock protein)
- hspB (heat shock cognate protein Hsc70-1)
- hspE-1 (heat shock cognate protein Hsc70-2)
- hspE-2 (heat shock cognate protein Hsc70-2)
- mhsp70 (hypothetical protein)

Identifier: GO:0042026
Parent terms: is a protein folding
